# KRT1-related nonepidermolytic palmoplantar keratoderma

Organism: Rattus norvegicus
Source: Rat Genome Database disease ontology annotations
Evidence codes: ISO sequence orthology

A nonepidermolytic palmoplantar keratoderma that has material basis in heterozygous mutation in the KRT1 gene on chromosome 12q13.13.

Genes annotated directly (1):
- Krt1 (keratin 1): ISO from OMIM

Identifier: DOID:0070550
Synonyms: KRT1-related NEPPK
Parent terms: is a nonepidermolytic palmoplantar keratoderma
